Organism: Arabidopsis thaliana
Source: Gene Ontology annotations
Aspect: biological process
Evidence codes: IMP mutant phenotype

Genes annotated directly (4):
- ACA11 (autoinhibited Ca2+-ATPase 11): involved in, IMP PMID:36715402
- ACA8: involved in, IMP PMID:36715402
- ACA4: involved in, IMP PMID:36715402
- ACA10 (autoinhibited Ca(2+)-ATPase 10): involved in, IMP PMID:36715402

Further genes annotated to more specific terms (3):
CRY1, CRY2, PHYB

GO term: regulation of cytosolic calcium ion concentration
Any process involved in the maintenance of an internal steady state of calcium ions within the cytosol of a cell or between the cytosol and its surroundings.
Identifier: GO:0051480
Synonyms: calcium ion homeostasis in cytosol; cytosolic calcium ion concentration regulation; regulation of calcium ion concentration in cytosol
Parent terms: is a intracellular calcium ion homeostasis
Child terms with annotated genes: circadian regulation of calcium ion oscillation (3)
